DisGeNET
Organism: Homo sapiens
Source: Enrichr
Each entry lists genes associated with a disease.

## Neointima
Genes: MMP2, KLF5, MMP9, AGT, ATP7A

## Neointima Formation
Genes: MMP2, KLF5, MMP9, AGT, ATP7A

## Neointimal hyperplasia
Genes: MIR155, PEA15, HMGB1, MIR22, HMGB2, MIR29A

## Neonatal Abstinence Syndrome
Genes: ABCB1, CYP2B6, PNOC, OPRK1, OPRM1, COMT

## Neonatal Early-Onset Sepsis
Genes: CXCL8, CSF3, IL6, TNF, ICAM1

## Neonatal alloimmune thrombocytopenia (NAIT)
Genes: PLA2G1B, PLA2G2A, ITGB3, PLA2G6, POU2F3

## Neonatal breathing dysregulation
Genes: AHI1, TMEM216, INPP5E, RPGRIP1L, CEP290

## Neonatal disorder
Genes: TGFB1, ABCC8, CADM1, NAGS, FKBP5, PKD2, MTM1

## Neonatal encephalopathy
Genes: ATF2, LIPT2, MECP2, CDKL5, CLPB, ITGAM, TLR4

## Neonatal infection
Genes: IL6, CSF2, NELFE, ATP1A3, DPEP1, LAMC2, MBL2

## Neonatal meningitis
Genes: SERPINB2, FCGR1A, SERPINE1, THBS1, CD47, HSP90B1

## Neonatal respiratory failure
Genes: SFTPB, ABCA3, ABCA4, NKX2-1, TRPS1

## Neoplasm of skeletal system
Genes: TNFRSF11A, FGFR1, TNFSF11, KRAS, TNFRSF10A, TNFSF10

## Neoplasms, Bone Tissue
Genes: CITED2, LZIC, BRCA2, IL3, TP53, GRM1

## Neoplasms, Fibrous Tissue
Genes: NCOA2, FUS, CREB3L2, AHRR, CD34

## Neoplasms, Glandular and Epithelial
Genes: LATS1, ODAM, DPYD, CDH16, AS3MT, CD24

## Neoplasms, Therapy-Associated
Genes: CSF3, GSTM1, MGMT, DAPK1, RARA, RAD9A, PML

## Nephrogenic Fibrosing Dermopathy
Genes: TGM2, ACTA2, COL1A1, CYP27B1, CCL8, TLR7, CD34, TLR4

## Nephrogenic Systemic Fibrosis
Genes: CYP27B1, FN1, TLR7, CD34, TLR4

## Nephrogenic rest, intralobar
Genes: SFRP4, WT1, MMP2, CTNNB1, MLLT1, IGF2, DLK1

## Nephropathia Epidemica
Genes: IL1A, IL1B, IL1RN, TNF, GH1, HLA-DRB1, RBM45

## Neural tube defect, folate-sensitive
Genes: VANGL2, MTRR, MTHFD1, MTHFD1L, LRP6, MTHFR, MTR, PAX3

## Neural tube defects X-linked
Genes: VANGL2, ZIC3, MTHFD1L, LRP6, MTHFR, PAX3

## Neuroborreliosis
Genes: CXCL13, CSF2, CFH, CD80, LAMC2, CCR5

## Neuroepithelioma, Peripheral
Genes: ERBB2, LIF, NRG1, B2M, CBL, TP53, CD99

## Neuroferritinopathy
Genes: FA2H, JPH3, FTH1, CASP3, NGB, VPS13A, FTL

## Neurofibromatosis 3
Genes: SMARCB1, NF2, NF1, LZTR1, COQ6

## Neurofibromatosis-Noonan syndrome
Genes: RASA1, RGS6, MAP2K2, NF1, PTPN11, MAP2K7

## Neurogenic hypertension
Genes: ACE2, ACE, ADAM17, ANGPT2, VPS51, UCP2, REN, AGT

## Neuroleptic Malignant Syndrome
Genes: KCNE3, GCH1, CYP2D6, LRRK2, HTR2A, ANKK1, DRD2, HTR1A

## Neuroleptic-Induced Tardive Dyskinesia
Genes: DPP6, GABRB2, HSPG2, HTR2A, SLC6A11, GABRG3, SOD2

## Neurologic Deficits
Genes: ALDH5A1, TP73, GDNF, PITX3, ATP7A, CNDP1

## Neurologic Dysfunction
Genes: ALDH5A1, TP73, GDNF, PITX3, ATP7A, CNDP1

## Neurologic Signs
Genes: ALDH5A1, TP73, GDNF, CACNA1A, PITX3, ATP7A, CNDP1, IFNAR1

## Neurological observations
Genes: ALDH5A1, TP73, GDNF, PITX3, ATP7A, CNDP1

## Neuronal heterotopia
Genes: GPSM2, DNAAF4, OFD1, LAMB1, CELSR2, EML1

## Neuronal lipopigments
Genes: CLN5, CLN3, PPT1, TPP1, CLN8, CTSD, CLN6

## Neuropathy ataxia and retinis pigmentosa
Genes: DNAH8, MT-ATP6, ATM, NPTX2, ATP11A, MT-TK

## Neuropathy, Hereditary Sensory And Autonomic, Type IIA
Genes: CCT4, NTRK1, KIF1A, SCN11A, SCN9A, WNK1, RETREG1

## Neuropsychiatric Systemic Lupus Erythematosus
Genes: FCGR3A, FCGR3B, IL10, TUBA1B, ITGAM

